rhythmic behavior
Homo sapiens, Harmonizome dataset GO Biological Process Annotations 2015

The specific behavior of an organism that recur with measured regularity. (Gene Ontology, GO_0007622)

Link: http://amigo.geneontology.org/amigo/term/GO:0007622
Set type: biological process

Genes (16):
- AHCY (adenosylhomocysteinase)
- BTBD9 (BTB domain containing 9)
- CHAT (choline O-acetyltransferase)
- CIART (circadian associated repressor of transcription)
- EGR2 (early growth response 2)
- HCRTR2 (hypocretin receptor 2)
- ID2 (inhibitor of DNA binding 2)
- MTA1 (metastasis associated 1)
- NAGLU (N-acetyl-alpha-glucosaminidase)
- NPAS2 (neuronal PAS domain protein 2)
- PTEN (phosphatase and tensin homolog)
- SIX3 (SIX homeobox 3)
- STAR (steroidogenic acute regulatory protein)
- TH (tyrosine hydroxylase)
- TP53 (tumor protein p53)
- USP2 (ubiquitin specific peptidase 2)
